Organism: Candidozyma auris
Source: Gene Ontology annotations
Aspect: molecular function
Evidence codes: IEA electronic annotation

Genes annotated directly (2):
- B9J08_003427: enables, IEA
- B9J08_003854: enables, IEA

GO term: phosphatidylinositol-4,5-bisphosphate binding
Binding to phosphatidylinositol-4,5-bisphosphate, a derivative of phosphatidylinositol in which the inositol ring is phosphorylated at the 4' and 5' positions.
Identifier: GO:0005546
Synonyms: 1-phosphatidyl-1D-myo-inositol 4,5-bisphosphate binding; phosphatidylinositol 4,5-bisphosphate binding; PtdIns(4,5)P2 binding
Parent terms: is a phosphatidylinositol phosphate binding; is a phosphatidylinositol bisphosphate binding
